Organism: Bos taurus
Source: Gene Ontology annotations
Aspect: biological process
Evidence codes: IEA electronic annotation

Genes annotated directly (2):
- BMPR2 (bone morphogenetic protein receptor type 2): involved in, IEA
- POPDC1 (popeye domain cAMP effector 1): involved in, IEA

Further genes annotated to more specific terms (300):
A0AAA9TJD5, AAMP, ABL1, ACTG1, ACVR1B, ADAM10, ADAM17, ADRA2A, AGER, AGO2, AIF1, AKT1, AKT2, ANGPT1, ANGPT4, ANXA1, ARF6, ARHGEF2, ARHGEF39, ASCL2, ATP5F1A, BCAR1, BMP4, BMP7, BSG,
C1QBP, C1QTNF8, CAVIN1, CCDC25, CCL11, CCL2, CCL21, CCL26, CCL3, CCL4, CCL5, CCL8, CCR1, CCR2, CCR6, CD40, CD74, CD99, CDH5, CEP43, CFAP20, CFAP69, CIB1, CLDN1, CLDN3,
CLDN4, CLEC7A, CMKLR1, COL1A1, CREB3, CRIPTO, CRKL, CSF1, CSF1R, CTSH, CX3CR1, CXCL10, CXCL12, CXCL16, CXCL17, CXCL8, CXCR3, CXCR4, DAB2IP, DDR2, DDRGK1, DEFB1, DMTN, DNM1L, DOCK4,
DOCK5, DOCK8, DSCAM, DUOX1, EDN1, EDN2, EGFR, ELP3, EMC10, EPB41L4B, EPHA4, EPHB2, ETS1, F2R, F2RL1, FADD, FAM110C, FBXO5, FER, FERMT1, FERMT3, FGF1, FGF10, FGF16, FGF18,
FGF2, FGF7, FGFBP1, FLT1, FN1, FOXC2, FUT1, FUT4, FUT7, GATA2, GATA3, GCNT2, GLIPR2, GPER1, GPLD1, GPNMB, GRB7, GREM1, GRN, HBEGF, HDAC6, HDAC7, HDAC9, HGF, HIF1A,
HMOX1, HRAS, HSPA5, HSPB1, IFNG, IGF1, IGFBP5, IGSF8, IL16, IL1B, IL23A, INSL3, IQCF1, IRGC, ITGB1, ITGB1BP1, ITGB3, JAM2, KDR, KIF20B, KIT, LAMB1, LAMC2, LEF1, LGMN,
LGR6, LOC100297044, LOC504773, LOC508666, LOC529196, LOC616364, LYVE1, MADCAM1, MAPRE2, MAZ, MCU, MEGF8, MET, MGAT5, MIA3, MIEN1, MMP14, MMP7, MMP9, MSTN, MTOR, MYLK, MYOC, NCKAP1L, NEDD9,
NIPBL, NOTCH1, NR4A3, NRP1, NSMF, NUMB, OR4M1, OXSR1, P2RX4, P4HB, P80343, PAK1, PDGFA, PDGFB, PDGFRB, PDPK1, PECAM1, PGF, PHPT1, PIK3C2A, PIK3CB, PIK3CD, PIK3CG, PLCG1, PLCG2,
PLET1, PLPP3, PPM1F, PRDM14, PRKCA, PRKCE, PRKD1, PRKD2, PTK2B, PTN, PTPRC, PYCARD, RAB25, RAB40B, RAC1, RACK1, RAP2A, RAPGEF2, RARRES2, RELN, RHOA, RHOB, RHOC, RHOD, RHOJ,
RIN2, RIPOR1, RIPOR2, RNASE10, ROCK2, ROR2, RREB1, RTN4, RUFY3, S100A14, SACK1H, SCG2, SDCBP, SEMA3A, SEMA3B, SEMA3C, SEMA3E, SEMA3G, SEMA4A, SEMA4B, SEMA4D, SEMA5A, SEMA5B, SEMA6A, SEMA6C,
SEMA6D, SHTN1, SIRT1, SMO, SMOC2, SNAI1, SNAI2, SOX9, SP1, SPAG9, SPRY2, SRC, SRPX2, STAT3, STX3, SUN2, SWAP70, SYDE1, TACR1, TACR2, TACR3, TEK, TGFB1, TGFB2, TGFBR3,
THBS1, THY1, TMEM201, TMSB4, TNFRSF18, TNFSF18, TRADD, TREM2, TRIM32, TRIP6, TWIST1, VEGFA, VEGFB, VEGFC, VIL1, VIM, VSIR, WNK1, WNT5A, WNT5B, XCL2, ZC3H12A, ZNF580, ZNF609, ZP3

GO term: positive regulation of locomotion
Any process that activates or increases the frequency, rate or extent of locomotion of a cell or organism.
Identifier: GO:0040017
Synonyms: up regulation of locomotion; up-regulation of locomotion; upregulation of locomotion
Parent terms: is a regulation of locomotion; is a positive regulation of biological process
Regulates: positively regulates locomotion
Child terms with annotated genes: positive regulation of chemotaxis (63); positive regulation of cell motility (293)
